# nucleotide-activated protein kinase complex

Organism: Drosophila melanogaster
Source: Gene Ontology annotations
Aspect: cellular component
Evidence codes: IBA biological aspect of ancestor; IC inferred by curator; ISS sequence or structural similarity; NAS non-traceable author statement; TAS traceable author statement

A protein complex that possesses nucleotide-dependent protein kinase activity. The nucleotide can be AMP (in S. pombe and human) or ADP (in S. cerevisiae).

Genes annotated directly (4):
- alc (alicorn): part of, TAS PMID:12093363; NAS PMID:27729213; IBA
- AMPKalpha (AMP-activated protein kinase alpha subunit): part of, IC PMID:12093363; NAS PMID:27729213; IBA
- Pka-C2 (Protein kinase, cAMP-dependent, catalytic subunit 2): part of, ISS
- SNF4Agamma (SNF4/AMP-activated protein kinase gamma subunit): part of, TAS PMID:12093363; NAS PMID:27729213; IBA

Identifier: GO:0031588
Parent terms: is a intracellular protein-containing complex; is a protein kinase complex
